Organism: Homo sapiens
Source: Rat Genome Database disease ontology annotations
Evidence codes: IAGP association of genotype and phenotype; ISS sequence or structural similarity

Genes annotated directly (1):
- ATXN2 (ataxin 2): IAGP from ClinVar; IAGP from ClinVar PMID:25741868; ISS from MouseDO | susceptibility, IAGP from OMIM

Disease: spinocerebellar ataxia 2
An autosomal dominant cerebellar ataxia that is characterized by ataxia, bulbar palsy, peripheral neuropathy chorea and muscle atrophy, has material basis in mutation in the ATXN2 gene.
Identifier: DOID:0050955
Synonyms: olivopontocerebellar atrophy 2; olivopontocerebellar atrophy, Holguin type; olivopontocerebellar atrophy II; OPCA2; SCA2; spinocerebellar ataxia, Cuban type
Parent terms: is a autosomal dominant cerebellar ataxia; is a olivopontocerebellar atrophy
